# GO0048478 replication fork protection

Organism: Homo sapiens
Source: miEAA, miRWalk GO mature

microRNAs (8):
hsa-miR-122-5p, hsa-miR-193b-3p, hsa-miR-215-5p, hsa-miR-1245a, hsa-miR-484, hsa-miR-146a-5p, hsa-miR-192-5p, hsa-miR-128-3p
